Organism: Mus musculus
Source: Gene Ontology annotations
Aspect: biological process
Evidence codes: IEA electronic annotation; ISO sequence orthology

Genes annotated directly (2):
- F11r (F11 receptor): involved in, IEA; ISO
- Itgal (integrin alpha L): involved in, IEA; ISO

GO term: memory T cell extravasation
The migration of a memory T cell from the blood vessels into the surrounding tissue. A memory T cell is a distinctly differentiated long-lived T cell that has the phenotype CD45RO-positive and CD127-positive.
Identifier: GO:0035683
Synonyms: memory T-cell extravasation
Parent terms: is a T cell extravasation
